# PMC4154646-pgen.1004566.s011.txt--Genes Down With MMSET

Organism: Homo sapiens
Source: Enrichr library Rummagene signatures
Set type: gene sets mined from supplementary tables of open-access papers
Resource: https://rummagene.com/

Labelled down (323):
ABCG1 ACAD9 ACO2 ACOX1 ACSF3 ADAM23 ADCK5 ADGRE1 AKT2 AMY1A AMY1B AMY1C AMY2A AMY2B ANKRD12 ANXA7 AP2A1 AP3S2 AP4B1 APPL2 ARHGAP30 ARHGAP33 ARHGAP45 ARMC7 ARSA
BEST3 BIRC3 BIRC5 BMP2K CAMK2D CANX CASK CASP3 CASP6 CBLN2 CBX2 CCDC69 CCDC7 CCR10 CD74 CD79B CD82 CDC16 CELF2 CEP192 CEP70 CFAP91 CHSY1 CIDEB CIITA
CIRBP CLN5 CNIH2 CNTLN COG1 COL24A1 COL6A1 CORO1A CPQ CROT CSNK1D CSRNP1 CTBS CYBC1 CYTH1 DBNDD1 DDR2 DDX24 DDX42 DEF6 DGAT1 DGCR6 DGCR6L DGKE DGLUCY
DHDDS DRC4 DUSP10 E2F6 EIF4EBP3 ELK1 ELMO2 EME1 EPN1 ERG ERLEC1 EZR FAAP100 FAM241A FAS FBXL6 FERMT3 FGF9 FLYWCH1 FN3KRP FNBP1 FOXD1 FRMD6 FSCN1 GALNT13
GAS6 GCNT1 GGT1 GGT2P GGT3P GGTLC1 GGTLC2 GGTLC3 GLRB GMFG GMIP GP6 GPD2 GPR132 GPR68 GPSM3 GRINA GSDMD GSS H1-2 H2AC18 H2AC19 H2AC20 H2AC4 H2AC8
H2AJ H2BC11 H2BC13 H2BC5 H4C1 H4C11 H4C12 H4C13 H4C14 H4C15 H4C16 H4C2 H4C3 H4C4 H4C5 H4C6 H4C8 H4C9 HADHB HBB HBD HEATR5B HEXD HIVEP1 HLA-DMA
HLA-DMB HLA-DQB1 HLA-DQB2 HLA-DRA HMOX1 HP1BP3 HSDL1 ID2 IER5 IFI44 IFIH1 IL2RG IL4I1 INF2 ITGA4 ITPKB KCTD2 KIAA0930 KLB KLHDC4 KLHL36 LACTB LAIR1 LAIR2 LAMP5
LARP1B LCP1 LIG1 LIG3 LMBR1 LPXN LRIF1 LRRC14 LRRC26 LRRN1 LTB MACO1 MAP4K1 MATN2 MCM5 MED25 MEF2C MLLT6 MMP23B MOB3A MON2 MPND MVP MYO5A MYOF
NAGK NAT9 NAV2 NDST2 NDUFAF3 NECTIN1 NECTIN3 NFATC1 NFKB2 NFX1 NFYA NFYC NISCH NLRP2 NLRP7 NOTCH1 NSUN5 NSUN5P2 NUP58 OGDH OGG1 OTUB2 P2RY10 PANK4 PCDH10
PDE4DIP PDGFC PDLIM5 PIK3CD PITRM1 PLEK PLPPR2 PNKP POMGNT1 POU2AF1 PPDPF PPFIA1 PPP1R16B PREP PRODH PROSER3 PSMG1 PTGER4 RAB11A RAB8B RAD9A RCSD1 RGL1 RGS14 RHOBTB2
RIPK1 RNASEH2A RNF19B RTCB SAP130 SCAMP5 SEC23B SEC61A2 SECISBP2L SELENOS SFMBT2 SGSH SH2D2A SH3PXD2A SIMC1 SIRAL2 SLC16A3 SLC22A23 SLF2 SMAP2 SNX17 SNX2 SNX8 SOCS1 SP100
SPCS2 SPG7 SPRING1 SRP68 SSH1 SSR1 ST3GAL2 ST3GAL5 STAT1 STRIP1 SUMO3 SUPT6H SYNC SYVN1 TACC1 TAP1 TARS3 TATDN2 TCF25 TCTN1 TDRD3 TGFBR2 THADA TMC8 TMED10
TMEM138 TMEM74B TNFAIP3 TNRC6C TNS3 TRIM37 TRIM47 TRIM65 TSPAN17 TSPAN4 TTPAL TYK2 UAP1L1 UBE3B USF1 USP24 VARS2 VAV1 WBP1L ZFP36 ZNF174 ZNF217 ZNF431

Study: PMC4154646
